MLLT1
Homo sapiens, Enrichr library BioPlex 2017

Set type: proteins that physically interact with the named protein or belong to its complex
Resource: http://bioplex.hms.harvard.edu/

Genes (11):
- ARRB2 (arrestin beta 2)
- BPIFB1 (BPI fold containing family B member 1)
- CAMKV (CaM kinase like vesicle associated)
- CDK9 (cyclin dependent kinase 9)
- DENND2D (DENN domain containing 2D)
- EAF1 (ELL associated factor 1)
- ELL3 (elongation factor for RNA polymerase II 3)
- EPB41L2 (erythrocyte membrane protein band 4.1 like 2)
- PIP4K2A (phosphatidylinositol-5-phosphate 4-kinase type 2 alpha)
- RYBP (RING1 and YY1 binding protein)
- YAF2 (YY1 associated factor 2)
